microRNA set: CGACUCU
Species: Homo sapiens
Database: miEAA, miRBase Seed family mature

microRNAs (1):
hsa-miR-4431
